# regulation of lymphocyte activation

Organism: Sus scrofa
Source: Gene Ontology annotations
Aspect: biological process
Evidence codes: IEA electronic annotation

Any process that modulates the frequency, rate or extent of lymphocyte activation.

Genes annotated directly (2):
- AXL (AXL receptor tyrosine kinase): involved in, IEA
- LAX1 (lymphocyte transmembrane adaptor 1): involved in, IEA

Further genes annotated to more specific terms (245):
SPN, DUSP10, ICOSLG, CD274, THEMIS2, RASAL3, SOX11, GLI3, MMP14, PMS2, BRD2, AHR, STAT5B, CBL, ICOS, CD80, PYCARD, FBXO38, CD22, IL1B, IL4I1, IL4, GPR183, PLA2G2A, PPP2R3C,
HFE, TNFSF13, IL18, CCR2, MAD2L2, TNIP2, NFATC2, CD38, IL10, PTPN22, CD28, TGFB1, IKZF3, PTPN11, IL15, CD276, TYROBP, CD81, PDCD1, AMBRA1, LOC110255300, LEP, PARP3, FGL1, IRS2,
PCK1, TNFSF9, LAPTM5, KLHL25, ABL1, LCK, PRELID1, MNDA, ZBTB1, ASCL2, PAXIP1, CD4, IGFBP2, SHH, CD320, CCDC88B, TIGIT, CTLA4, RIF1, PRKDC, CLPTM1, PLA2G2D, TLR9, GATA3, SLC15A4,
IL6ST, PCID2, IHH, TMEM131L, RHOH, DOCK8, RC3H2, LOC110258578, MZB1, TP53BP1, CBFB, AP3B1, CLEC7A, TRAF6, P15983, TFRC, A0A8W4FCP5, DAPL1, SOX4, SLA-DQB1, FOXJ1, MSH2, PRKAR1A, TIPE2, ZP4,
XCL1, EPHB2, IL6, PLA2G2F, SOX12, IFNB1, CD74, BTK, VSIG4, STAT5A, LAG3, P15980, UFL1, DPP4, ARG1, ZC3H8, SYK, INPP5D, HSPH1, HAVCR2, TOX, B2M, ZMIZ1, CARD11, SASH3,
VSIR, CD69, DDRGK1, IRF1, MDK, FOXO3, KDSR, FGF10, CD40LG, TYK2, SART1, MEF2C, IL12B, TMIGD2, LOC100736623, RASGRP1, CD3E, ZP3, ATM, SAMSN1, CD19, PAG1, FCHO1, GAS6, FLOT2,
NCK1, ARG2, AIF1, NFKBIZ, PRKAA1, SLA-DMB, SPI1, CLNK, RC3H1, IL27, FGR, RHOA, MAPK8IP1, ATP11C, LGALS9, CD1D, TNFRSF13B, EBI3, FOXN1, PTPRC, LOC100739707, FYN, HSPD1, IL12A, A0A8W4FF84,
CD6, KMT5C, EP300, IL1A, XBP1, SIT1, DLG5, PDCD1LG2, P15981, JAK2, MIF, TNFSF11, FOXP3, CLCF1, CD5, NKAP, LOXL3, RUNX3, ANXA1, ZBTB7B, IL2, SHLD2, SFRP1, KLHL22, TNFRSF13C,
TNFRSF1B, SLAMF1, SMAD7, IL23A, DCAF15, IGF2, TBX21, DUSP3, CD24, SHLD1, CD27, JAK3, ZBTB16, IL21, IL29, CAV1, VAV1, GPNMB, GLMN, IL2RA, FANCA, SHLD3, SUPT6H, LOC100158069, HHLA2,
NFAM1, CD47, RARA, VTCN1, VNN1, KAT5, PRKCQ, HMCES, MALT1, LOC102161654, TNFAIP3, RAG1, VCAM1, SCRIB, RIPK3, LAT, CYRIB, PLA2G5, HLA-DOB, AGER

Identifier: GO:0051249
Parent terms: is a regulation of leukocyte activation
Regulates: regulates lymphocyte activation
Child terms with annotated genes: regulation of natural killer cell activation (14); regulation of lymphocyte differentiation (84); regulation of lymphocyte proliferation (109); regulation of T cell activation (184); regulation of B cell activation (68); negative regulation of lymphocyte activation (71); positive regulation of lymphocyte activation (162); regulation of immunological synapse formation (1)
